GO term: cytokine activity
Species: Danio rerio
Database: Gene Ontology annotations
Description: The activity of a soluble extracellular gene product that interacts with a receptor to effect a change in the activity of the receptor to control the survival, growth, differentiation and effector function of tissues and cells.
Identifier: GO:0005125
Parent terms: is a receptor ligand activity
Child terms with annotated genes: chemokine activity (32)
Aspect: molecular function
Evidence codes: IBA biological aspect of ancestor; IDA direct assay; IEA electronic annotation; IMP mutant phenotype

Genes annotated directly (9):
- il16 (interleukin 16): enables, IEA; IBA
- alkal1 (ALK and LTK ligand 1): enables, IDA (has input ltk) PMID:29078341; IDA (has input ltk) PMID:29317532
- tnfb (tumor necrosis factor b (TNF superfamily, member 2)): enables, IBA; IEA
- si:ch211-158d24.4 (si:ch211-158d24.4): enables, IBA; IEA
- alkal2b (ALK and LTK ligand 2b): enables, IDA (has input ltk) PMID:29078341; IDA (has input ltk) PMID:29317532
- zmp:0000001127 (zmp:0000001127): contributes to, IBA
- ifnu (class II cytokine, IFN-u): enables, IMP PMID:35194032
- il11a (interleukin 11a): enables, IBA; IEA
- si:dkey-92i15.4 (si:dkey-92i15.4): enables, IEA; IBA

Genes annotated directly: enables, IEA (18):
- thpo (thrombopoietin)
- nampt2 (nicotinamide phosphoribosyltransferase 2)
- il17a/f1 (interleukin 17a/f1)
- il17a/f2 (interleukin 17a/f2)
- ndp (norrin cystine knot growth factor NDP)
- si:ch73-226l13.2 (si:ch73-226l13.2)
- csf3a (colony stimulating factor 3 (granulocyte) a)
- il17c (interleukin 17c)
- nampt1 (nicotinamide phosphoribosyltransferase 1)
- il10 (interleukin 10)
- il1b (interleukin 1, beta)
- tnfsf14b (TNF superfamily member 14b)
- il20 (interleukin 20)
- cd40lg (CD40 ligand)
- tnfsf13 (TNF superfamily member 13)
- clcf1 (cardiotrophin like cytokine factor 1)
- il17d (interleukin 17d)
- tnfsf11 (TNF superfamily member 11)

Genes annotated directly: enables, IBA (32):
- cntf (ciliary neurotrophic factor)
- wnt7ba (wingless-type MMTV integration site family, member 7Ba)
- epob (erythropoietin b)
- inha (inhibin subunit alpha)
- fam3c (FAM3 metabolism regulating signaling molecule C)
- wnt10b (wingless-type MMTV integration site family, member 10b)
- wnt1 (wingless-type MMTV integration site family, member 1)
- epoa (erythropoietin a)
- wnt7ab (wingless-type MMTV integration site family, member 7Ab)
- il11b (interleukin 11b)
- tgfb1b (transforming growth factor, beta 1b)
- wnt11f2 (wnt 11, family member 2)
- gdf6b (growth differentiation factor 6b)
- gdf2 (growth differentiation factor 2)
- tgfb5 (transforming growth factor, beta 5)
- wnt5b (wingless-type MMTV integration site family, member 5b)
- wnt16 (wingless-type MMTV integration site family, member 16)
- wnt8a (wingless-type MMTV integration site family, member 8a)
- wnt2 (wingless-type MMTV integration site family member 2)
- wnt10a (wingless-type MMTV integration site family, member 10a)
- tgfb3 (transforming growth factor, beta 3)
- wnt6b (wingless-type MMTV integration site family, member 6b)
- gdf6a (growth differentiation factor 6a)
- bmp8a (bone morphogenetic protein 8a)
- gdf15 (growth differentiation factor 15)
- gdf10a (growth differentiation factor 10a)
- gdf3 (growth differentiation factor 3)
- gdf7 (growth differentiation factor 7)
- wnt4 (wingless-type MMTV integration site family, member 4)
- ifng1r (interferon gamma related)
- wnt6a (wingless-type MMTV integration site family, member 6a)
- mstnb (myostatin b)

Further genes annotated to more specific terms (32):
- ccl19a.2 (C-C motif chemokine ligand 19a, tandem duplicate 2)
- ccl19b (C-C motif chemokine ligand 19b)
- ccl20a.4 (C-C motif chemokine ligand 20a, duplicate 4)
- ccl20l (C-C motif chemokine ligand 20-like)
- ccl25a (C-C motif chemokine ligand 25a)
- ccl25b (C-C motif chemokine ligand 25b)
- ccl27a (C-C motif chemokine ligand 27a)
- ccl32b.3 (chemokine (C-C motif) ligand 32b, duplicate 3)
- ccl33.2 (chemokine (C-C motif) ligand 33, duplicate 2)
- ccl33.3 (chemokine (C-C motif) ligand 33, duplicate 3)
- ccl34b.1 (chemokine (C-C motif) ligand 34b, duplicate 1)
- ccl34b.4 (chemokine (C-C motif) ligand 34b, duplicate 4)
- ccl34b.8 (chemokine (C-C motif) ligand 34b, duplicate 8)
- ccl36.1 (chemokine (C-C motif) ligand 36, duplicate 1)
- ccl38.1 (chemokine (C-C motif) ligand 38, duplicate 1)
- ccl38a.3 (chemokine (C-C motif) ligand 38, duplicate 3)
- ccl38a.4 (chemokine (C-C motif) ligand 38, duplicate 4)
- ccl38a.5 (chemokine (C-C motif) ligand 38, duplicate 5)
- ccl39.2 (chemokine (C-C motif) ligand 39, duplicate 2)
- ccl39.6 (chemokine (C-C motif) ligand 39, duplicate 6)
- cxcl-c13b (CXC chemokine 13b)
- cxcl11.1 (C-X-C motif chemokine ligand 11, tandem duplicate 1)
- cxcl11.3 (C-X-C motif chemokine ligand 11, tandem duplicate 3)
- cxcl11.4 (C-X-C motif chemokine ligand 11, tandem duplicate 4)
- cxcl11.6 (C-X-C motif chemokine ligand 11, tandem duplicate 6)
- cxcl11.7 (C-X-C motif chemokine ligand 11, tandem duplicate 7)
- cxcl11.8 (C-X-C motif chemokine ligand 11, tandem duplicate 8)
- cxcl13 (C-X-C motif chemokine ligand 13)
- cxcl18a.1 (chemokine (C-X-C motif) ligand 18a, duplicate 1)
- cxcl8a (C-X-C motif chemokine ligand 8a)
- cxcl8b.1 (C-X-C motif chemokine ligand 8b, tandem duplicate 1)
- cxl34c (CX chemokine ligand 34c)
